# inner optic anlage neuroblast

Organism: Drosophila melanogaster
Source: Alliance of Genome Resources curated wild-type expression

A neuroblast located in the larval inner optic anlage that will give rise to the adult inner medulla, lobula and lobula plate neurons. It develops from a neuroepithelial cell in the medial region of the inner optic anlage.

Genes expressed here (1):
- wor (worniu): (third instar larval stage, in situ reporter) PMID:18171686

Identifier: FBbt:00001955
Synonyms: inner anlage neuroblast
Parent terms: is a optic neuroblast; part of larval inner optic anlage
